# hepatic veno-occlusive disease

Organism: Saccharomyces cerevisiae S288C
Source: Alliance of Genome Resources disease annotations
Evidence codes: IEA electronic annotation

A hepatic vascular disease that is characterized by obstruction of some of the small veins of the liver.

Associated genes (3):
- MET13 (methylenetetrahydrofolate reductase (NAD(P)H) MET13): implicated via orthology, IEA based on MTHFR (Hsa)
- MET12 (methylenetetrahydrofolate reductase (NAD(P)H) MET12): implicated via orthology, IEA based on MTHFR (Hsa)
- HMX1 (Hmx1p): implicated via orthology, IEA based on Hmox1 (Rno)

Identifier: DOID:0080177
Synonyms: hepatic veno-occlusive diseases; sinusoidal obstruction syndrome
Parent terms: is a hepatic vascular disease; is a Veno-Occlusive Disease
